Organism: Homo sapiens
Source: miEAA, NPInter mature

microRNAs (1):
hsa-miR-106a-3p

microRNA set: AC004069.2
